Organism: Homo sapiens
Source: Probes & Drugs

Targets (6):
- GLA (galactosidase alpha): biochemical pActivity 4.7
- ALDH1A1 (aldehyde dehydrogenase 1 family member A1): biochemical pActivity 7.3
- AMPC: biochemical pActivity 5.15
- SMN1 (survival of motor neuron 1, telomeric): biochemical pActivity 5.4
- PTPN11 (protein tyrosine phosphatase non-receptor type 11): biochemical pActivity 4.7
- MAPT (microtubule associated protein tau): biochemical pActivity 5.05

Compound: ICCB-19 hydrochloride
